KIAA1211L
Homo sapiens, miEAA, NPInter mature

microRNAs (2):
- hsa-miR-324-3p
- hsa-miR-22-3p
